# Anterior cingulate area, dorsal part, layer 5

Organism: Mus musculus (genes given as human orthologs)
Source: Harmonizome dataset Allen Brain Atlas Adult Mouse Brain Tissue Gene Expression Profiles
Set type: tissue
Association: gene-tissue associations by differential expression of gene across tissues
Measurement: gene expression by in situ hybridization

High expression (608):
NLRC3, SRPX, ATP6V0C, CASP16P, PPME1, OR4E2, ZNF43, LACTB2, SLC30A8, EID1, FCER1A, FER, DIP2B, ADGRF1, PGK1, CFAP251, CYB5R4, VPS4B, GRK6, NT5C, GFRA2, PMEPA1, PCNX2, LDLRAD4, THAP7,
LDB2, CCDC125, ABRACL, FGF17, CFAP90, SGTB, SHISA5, CCDC185, TMEM238, SHBG, DMAC1, CHN1, CYP17A1, ETFBKMT, COPS7A, PSD4, TUBGCP2, SIRT1, SYNGR1, MRPL38, KIF21B, EPHB6, PAK1IP1, NLGN1, ABCB6,
ARPC3, TMEM74, SPRED2, WDR48, TRAK2, MAST3, ESF1, DKKL1, HCFC2, FTH1, NOL4, LDHA, B3GALT1, BSDC1, PODN, VPS29, CREG2, DOC2A, ABHD17A, OR5I1, RTN4RL2, ELP5, USPL1, HIVEP1, POLR2H,
SULF2, TIMM13, SLC39A10, SPOCK1, TSHR, GINS1, CENPI, SUSD5, MPZL3, XDH, SMYD3, METTL1, TRIM21, DSG3, CDK2AP2, IMP4, DHX16, CCDC124, MLF2, SIRPB1, NOPCHAP1, IKZF3, MMP7, MXD1, CGGBP1,
AFG2A, TTC38, RTL6, DXO, NXT1, MKRN3, MTERF2, OTUD4, CTTNBP2NL, FAM117B, MED13L, ACP1, CLCN2, SPRED3, ADGRL1, PDPK1, NCKAP1, B3GNT1, VHL, IPO11, PPP3R1, DKK3, DOHH, TPRG1, BRME1,
EPOR, RTN3, CORT, ASAP1, INTS15, OSTM1, COG3, TRIM32, HPGD, CDH10, LINGO1, CHD1L, MYL4, MRPL48, DDX28, STRN4, RPS19BP1, RGS9BP, LTK, NSD3, PRDM15, XTBD1, SMAP1, EVI5, ANKS6,
ICE2, SH2D6, LSM11, CASC3, NPC1L1, GNB1, CDH11, ATL1, BBS1, ZCRB1, KLHDC1, CAMK1G, FARP1, PGAM5, PSMC3, VIPR1, PLPP7, FAM234B, CCAR2, GCFC2, RDM1, OSBPL2, SREBF2, IL11RA, PCDHA6,
UMODL1, RTN4IP1, RNF144A, ANTXRL, DENND4C, FHOD3, MESP1, NRN1, ATP6V0D1, TRUB2, DLG5, BLTP3B, TFR2, CRKL, CD2AP, NFE2L1, ART3, CCDC28A, UBE2K, CFP, CDKL3, GK5, POLR2D, WDR54, TRIM31,
SORCS1, ST6GAL2, RTF1, KLHL20, TMEM121, FFAR3, PACS1, SUSD4, MEGF9, NCBP2, IGSF9B, BLVRB, MYO9A, SCN2A, PSMB10, NLN, TM4SF5, HSPBP1, KIFAP3, XPNPEP1, FRRS1L, DYNLL1, CTSG, SLC30A10, CTC1,
RPAP3, NME1, ZNF287, ANGPT4, DDX20, RPE, ETF1, ROS1, GNL2, TMEM63C, JADE3, IPO5, AP3M2, SLC26A3, CDC26, RAI1, NDST3, ROCK2, SEC11A, PRSS33, TMEM52B, TNFRSF11A, ATP6V1G2, QTGAL, MAP1LC3A,
DGUOK, PROM2, ZSWIM4, FBXL14, BSN, CSNK2A2, CLEC1A, MYBL1, PRICKLE1, HECW2, OR10J5, GZF1, TMEM200A, VIP, KIAA1549L, KRT6B, SV2B, GNL1, ZNF365, TGM6, CSTF2T, WDR37, SNX13, PHF24, BORCS7,
RAB1A, SCAMP5, NUDT18, CD34, CCDC154, PSME4, PI4KA, MAPK11, IFRD1, FBXO11, ZNF292, AP4E1, SMURF2, RPS6KA3, DPY19L1, CD3G, CAPN5, GOLM2, ARPP19, PPP1R3G, SPZ1, INTS12, FREY1, RILPL2, AGBL4,
NMRK2, KAT7, HIP1R, RLN1, PEX26, ZMYND15, WDCP, CNGA1, UBN1, SFXN3, SHARPIN, ST3GAL5, HAL, TEDC1, SIRT7, KCNIP3, SYP, TMEM50A, GADL1, PAK6, TBC1D24, MTA2, CDK13, DECR2, DYM,
MGME1, TCOF1, UTP25, BRK1, RANBP9, TJP1, EVC, ZMYM2, DPP8, LOC100506944, LIN54, DEDD, RAB33B, PMPCA, FCN1, VPS45, SMYD1, RUMY1, MBIP, KCNT2, LIMCH1, OR10W1, FUBP3, WNT7B, SMPDL3B,
CRYL1, MMP1, TEX30, BHLHE40, HK1, BTBD10, ING2, PPP2R2C, MAN1C1, CEL, SPATA31G1, LIN7B, LAMC2, PTEN, TNNC1, TRDMT1, PUSL1, QRICH1, ADRA2C, MBD2, H2AC15, KCNN4, RELCH, KIFBP, ZNF143,
TMED9, RNF186, KRT12, USP14, SYK, DIAPH3, ARC, VCF1, ASAP2, KBTBD12, ORC2, TEX44, ZNF771, FAM135A, GRM3, ATP8A1, PNLIPRP2, TSLIG3B, CLTC, SLC3A2, SERINC4, SATB2, C18orf32, LRATD2, HYCC2,
CSNK1A1, UBE2D3, CSDE1, SPRED1, LACC1, CXCL17, GRB2, UNC13A, CDIPT, PAK4, MAPK8, ANG, PHF5A, STAG1, ZDHHC24, DLGAP2, PKP4, MAP3K10, CHSY3, PIANP, GP9, MIB1, UBTD2, PIWIL2, LOC728637,
UBE2L6, IER5L, SHOC1, MTARC2, PLEKHM3, ARL8B, ALX4, HOXC9, ATF6, ARHGAP32, WDR47, FABP3, PLCB1, ARHGEF11, SLC39A1, MAPK8IP3, CHMP7, TMEM42, PPM1K, PRDM1, LOC101928761, DHX9, ITK, MARCHF9, SLC39A8,
RPL27, SNRPD3, DARS2, NEU1, EMC2, DSCC1, SPACA4, RBM41, RGS12, CKB, MYO3B, RIOX1, CAP2, TEX38, DUSP7, RIIAD1, CADM2, SSBP3, P3H1, RAB39B, UQCC4, ITSN2, KAT2A, TBK1, CREBBP,
TPD52, TOX, PCCA, BMP3, MAP3K9, DUSP14, SNX2, ETV5, IGFBP4, NCF4, CEBPG, CTU1, UTP18, DNASE1L2, KLHL12, RCN3, CNRIP1, CD72, TBX2, FAM131B, ANKRD33B, KCNH7, KRT34, NDUFC2, GNG12,
ENOPH1, CTNNA2, EXT2, CLSTN3, ADCY2, ADAM18, JPT1, BRD1, MORC1, NSG2, ABI1, MAT2B, NARS2, FGFR1OP2, CHD1, MARS2, SORL1, BRAP, TOPORS, ARMC2, PTP4A1, SERPINF2, POLR3H, MLLT11, CATSPERZ,
DTX2, NIPA2, ADGRF4, CFL1, KCNV1, CARNMT1, SLC25A44, VPS35, KCTD13, FLRT1, SNX10, RAPGEF5, PDAP1, TIMMDC1, MRO, MFAP5, PDGFC, MMD, THRB, BBLN, PXMP4, DDX19A, ATP5MK, WDR19, PPID,
CLP1, KCNMB4, NEB, TCEANC2, SPIN4, SQOR, CCNJ, CXorf66, DMXL2, MTMR12, SLC35E2B, PSMD13, OXR1, SPMIP5, ARNT2, ARAP2, UBQLN4, RAB26, COL12A1, CSMD1, BOD1, FXYD7, PAMR1, IL1RAPL2, RNF217,
PIKFYVE, YBX2, USP34, LY9, ANXA7, LPCAT4, PPARA, DHDH, NAT2, CSE1L, SMTNL1, CSRNP3, DYRK2, RAD50, MST1R, PKN1, LRRC41, PDGFB, GUCY1B1, MIA3, SRPK2, SMIM7, EPOP, ANKRD39, CPT1B,
ADAM20, RTN4R, C17orf75, SPRY2, SYF2, RTN1, UBL4B, SF3B1

Low expression (663):
KNL1, TPP1, CARNS1, GCKR, ARFIP1, FAM178B, CLVS2, RETN, PRR32, METTL22, BTN1A1, MCM5, G3BP1, TMEM207, SDC4, PRR5L, DBI, SEZ6L2, EML6, C5, TNFRSF11B, PLPP5, SASH1, LRRC8E, FAM47A,
ARHGAP24, TNFRSF21, ID4, TSPAN9, A1CF, KLRD1, CDH17, LIM2, SELENOP, PEG10, SCARA5, RGS1, NUBPL, RGS3, SLC22A8, TMCO4, ZBTB14, MYBBP1A, GLUL, NAGA, BCL2L12, PLTP, FGB, NXPH4, IRGM,
COX6B2, HES6, CLDN10, CYP2S1, PALM2AKAP2, PRELP, ADGRE1, PAPOLA, MED31, MICU2, RBMX2, KIFC1, LYRM9, KCNJ16, SLC26A6, SLC39A12, IGF2BP2, NAAA, CD274, CFAP65, DLX3, RLIG1, CALML4, CARD9, DMRT3,
SARNP, LDOC1, CPA1, RYK, CIDEB, LRCH4, RNASE4, NRF1, ADCY4, LAP3, MOGAT1, TIMM50, ADAMTS4, TNNI3K, FKBP14, UGT2B28, OR51A7, OR14J1, ASPH, LYG1, MEX3A, UNC13D, TSR3, PGD, DIS3L,
WDR18, TTLL3, RIBC1, ZNF358, PKP1, CLRN3, FBLN1, TMT1B, CYSRT1, DCDC2, DSG1, APOE, SLC35D2, PHKB, ARHGEF26, RAD9B, ATP1A4, TRAF3IP3, NUP155, LCA5L, LAMA1, ERMAP, LYZ, MCRIP2, SLC25A24,
MCEMP1, AAMDC, AXL, APP, BAZ2B, TRIM47, GREB1, FN1, GPR84, PDE6D, CST3, DPF3, TRIM71, TFB1M, IGFBPL1, LMBR1L, DTX3, COX10, DNAH7, STMN4, ANO9, ITLN1, RPL35A, CANT1, NGDN,
DACH1, SLC6A9, NPHS2, GPR37L1, CIAO1, SERINC5, LOC100652824, CRTAP, TAF4B, PCTP, QKI, ESYT3, ARHGAP22, RAN, SPON2, SLC17A2, SLC4A4, PANX3, NIF3L1, KRT25, DUS1L, DTX3L, ATP1B2, ADAMTS1, CLIC6,
TTC12, LIME1, NXT2, SLC6A14, IRAK1, BTG1, CFD, ALDOC, OR4D5, MAD2L1, CLU, BST1, NCOA4, PARVG, NBR1, PTGDS, METAP1D, SLC34A2, RNF139, IL10RB, GDPD2, PHACTR2, CCDC78, ITGA6, CA14,
RBM47, PELO, SEMA6A, BBS2, CALB2, PRLR, SLC29A1, GJA1, FBLN5, MSTO1, PTAFR, P2RY13, TPRG1L, ZNF383, IFNB1, SLC19A1, NHERF2, KMT5C, MAP2, FASTKD4, MT-ND3, SLAIN1, TACR3, INPP4B, AOX1,
PLA2G4D, OLIG1, PLA2G7, PHLDB1, IKZF1, NRSN2, PTGES3L, BAIAP2L1, RHOG, CHPT1, ARID1A, REC8, DPM3, PRDX6, CPSF3, TMEM150B, PYCR3, BANF2, ADGRF2P, TCAIM, RTEL1, AIMP2, BCAN, SELENBP1, OLFML1,
MED9, PAM16, PROKR2, MRPS5, CFAP43, BTLA, RABEP2, STMN3, NUDT21, AGPAT2, NFX1, PARD3, CLDN5, PSAP, FBRS, LRRC1, ARMH4, CACHD1, S100A9, TRAF2, POLA1, TMEM205, IAPP, COL9A1, RBMS3,
MMRN2, ING4, PATZ1, GCGR, MYH11, VTA1, DOCK10, BLMH, SOX10, GJC3, APBB1, PTPRB, SLC18A1, EIF4G2, CD248, ZG16, VWF, LRRC42, BCL2L10, TNS1, DMC1, OLIG2, LRRIQ3, SLC6A16, CFAP58,
VPREB3, PCDH9, SEMA3F, RGS10, NFKBIE, PTTG1IP, NACA, STAT1, PCDHB16, PSMD4, TBC1D12, ELOF1, MMP28, NDUFB7, NEK2, ABCD4, SLC6A11, OR6K2, RNPC3, CATSPER1, RFTN2, ALDH9A1, MACROD1, NCS1, TKFC,
CP, SLC28A2, CUL7, GK, WNT1, GNRH1, GFI1B, RPL37, NECAB2, SLC9A3, BMP2K, LEFTY1, CD4, MTUS1, MAP3K13, ACSL6, OGFOD3, SMARCA2, MORN3, FGFR3, INPP5F, SLC22A6, JADE1, SLC36A4, EIF2AK4,
DRAP1, SEC16A, IFNG, TRIP4, SLC2A1, RCBTB2, CENPF, VWA1, ABHD14B, INAVA, MNS1, NEK4, PDSS2, CDK5, CBR1, CMTM3, SLC7A6OS, CDH22, GTF2I, DLX5, DEPP1, ME2, TULP4, CNN3, PLEKHF1,
AGA, IGF2BP3, KANSL3, PLP1, ABCG2, ZBTB20, DPYSL4, DDX5, ZFP92, FAM90A1, ISOC1, ARMH1, COMMD5, TEAD2, ACADSB, GNAS, GNB2, NECTIN4, RNF170, HOOK3, ATP11C, BSG, AMDHD1, RANBP10, CHAD,
ABCB4, CD226, ZBTB48, POU4F1, GARIN1B, ZBBX, EIF2AK2, SERPINH1, TSC22D1, MRPL39, STEAP3, RHOD, POU5F1, LRSAM1, CAPN9, OTOP1, SLC35G1, ATAD2B, SLCO4A1, RPAP2, POU4F2, ENPP1, CD19, ITGB4, IFNAR1,
ABHD3, RSPO3, MAPKAP1, PAX6, DPF2, NCK1, ACSS3, PDK4, CCDC187, EXOSC3, LIG1, FRMD4A, PRRG4, ECHS1, CNMD, PTGR2, MIP, ESR2, RNF185, USP54, LATS2, S100G, E2F6, NDUFV3, POU4F3,
SHMT2, PRR15L, CLDN8, DMAP1, TMEM11, LCP1, VCP, ACTA1, ASTL, BRD8, FNBP1, FAM199X, CD81, COL5A2, IL25, STARD9, RPN2, CHD4, ATP13A5, NTS, SCFD2, PABPC4, BNIP5, P3H4, C3,
UBLCP1, DNLZ, RAB19, TMEM147, MPO, ATP5PF, TRH, IVD, GLTP, ALKBH5, CCDC63, MNMIP1, TIMP4, SPARC, SLC66A2, IL24, POU2AF2, CA1, CREB5, MRGPRF, LIPE, LCK, DNAAF19, TMUB1, DDX17,
FGF1, CDKN2D, BFSP2, SLC41A3, NFIA, RWDD4, RBCK1, CDH26, FAM234A, SLC31A2, TMEM108, MRPL33, GFAP, TNFAIP8, HNF1A, LRRC32, PIEZO2, SLC35A3, SCYL1, RAB27A, RELB, TMEM125, GNAZ, RPS13, FAF1,
CIDEC, CNDP1, IRF9, PUM3, SLC6A18, APPL2, PDGFRB, CKAP2L, ORC3, ZNHIT6, CACNG5, SLC35H1, PDZK1IP1, EPS15L1, SLC5A6, TRIB3, GEN1, CLIC4, ZNF423, SFPQ, DENND5A, AIRE, GRAP2, ATP4A, DNER,
FOXD3, CNTD1, FAM120B, TRIM24, LIPI, PINX1, WDR11, GRXCR2, ARHGAP17, VCAM1, GEM, CAV1, CARHSP1, LPAR4, KIF5B, MICALL1, PCBD1, KCNA7, RPS24, GHITM, GDI2, PXN, CDT1, AEBP1, CCDC137,
CD70, SPMIP9, ETS1, BLOC1S4, IFT52, CHDH, PARVA, GPN3, DUSP13B, FIGN, FGL2, DHRS7, C11orf65, ARG1, POU2AF1, CD5, C9orf50, DNAJB12, NME3, SLC2A5, ZFAND5, ADAMTSL4, MYO1F, ENDOG, AGTR1,
DAAM2, GAS1, LHX9, SEMA3B, GPHN, MRPL58, CDKL4, BIRC7, NR2E3, GJA5, DENND1B, CCNT2, EPB41L4A, HECTD2, CNBD2, AQP4, DUSP26, ALOX5AP, FSHB, SHROOM4, FA2H, DDX51, ENO4, PIGP, CCHCR1,
B3GNT4, QPCT, ISLR, LGALS9B, CALML5, AKTIP, ANKUB1, S100A16, DACH2, SNED1, TSPO, UBE2C, FBF1, FOXP3, TMEM9, ARL9, TIFAB, FANK1, IGFBP2, ANKRD10, GNG13, CCKAR, ATP1A2, TMEM63A, ADCY5,
CIZ1, IGF2BP1, PLAT, TBC1D4, CUL5, GABRG1, CPB1, SLC13A3, QDPR, FLT1, MAGEB18, TMC6, STAT3
